Experimental Autoimmune Encephalomyelitis
Mus musculus, Rat Genome Database disease ontology annotations

An experimental animal model for central nervous system demyelinating disease. Inoculation with a white matter emulsion combined with FREUND'S ADJUVANT, myelin basic protein, or purified central myelin triggers a T cell-mediated immune response directed towards central myelin. The pathologic features are similar to MULTIPLE SCLEROSIS, including perivascular and periventricular foci of inflammation and demyelination. Subpial demyelination underlying meningeal infiltrations also occurs, which is also a feature of ENCEPHALOMYELITIS, ACUTE DISSEMINATED. Passive immunization with T-cells from an afflicted animal to a normal animal also induces this condition. (From Immunol Res 1998;17(1-2):217-27; Raine CS, Textbook of Neuropathology, 2nd ed, p604-5)

Identifier: DOID:9002763
Synonyms: Allergic Encephalomyelitis; EAE; Experimental Allergic Encephalomyelitides; Experimental Allergic Encephalomyelitis
Parent terms: is a encephalomyelitis; is a Experimental Nervous System Autoimmune Disease; is a Demyelinating Autoimmune Diseases, CNS
Child terms with annotated genes: Acute Experimental Autoimmune Encephalomyelitis (2); Chronic Relapsing Experimental Autoimmune Encephalomyelitis (4)
Evidence codes: IDA direct assay; IEP expression pattern; IMP mutant phenotype; ISO sequence orthology

Genes annotated directly (161):
- A2m: treatment, ISO PMID:1710603
- Adam17 (a disintegrin and metallopeptidase domain 17): ISO PMID:15878627
- Adam8: IMP PMID:9670863
- Aif1: ISO PMID:19246105
- Akap12: ISO PMID:20155814
- Alox15: IMP PMID:15328042
- Amigo2: severity, IMP PMID:28119027
- Anxa1: ISO PMID:9472682
- Apoe: ISO PMID:28578430
- Aqp4: IDA PMID:23707078 | disease progression, IEP PMID:21056916; ISO PMID:21157915 | severity, IMP PMID:19660138
- B2m: IMP PMID:15837577
- B4galt6: IEP PMID:25216636
- Bdnf: ISO PMID:23212569
- C3: ISO PMID:22320401
- C6: severity, ISO PMID:11970970
- Cacna1b: ISO PMID:11353727
- Casp3: ISO PMID:18521931
- Casp8: ISO PMID:18521931
- Casp9: ISO PMID:18521931
- Cav3: onset, ISO PMID:15925413
- Cblb: ISO from CTD PMID:20453840
- Ccl1: ISO PMID:19865101
- Ccl11 (C-C motif chemokine ligand 11): ISO PMID:19865101
- Ccl2: ISO PMID:11241588; ISO PMID:17666800; ISO PMID:19865101
- Ccl3: ISO PMID:17666800
- Ccl5: IEP PMID:15833367; ISO PMID:17666800
- Ccr1: ISO PMID:14512166; ISO PMID:14655765
- Ccr2: ISO PMID:9655467
- Ccr3: IDA PMID:15034073
- Ccr5: ISO PMID:17484785
- Cd28: ISO PMID:16061730
- Cd4 (CD4 antigen): ISO PMID:9138014 | treatment, ISO PMID:3097071
- Cd80: ISO PMID:9379015
- Cd86: disease progression, ISO PMID:20451260 | resistance, IMP PMID:10477557
- Ciita (class II transactivator): ISO PMID:15821736
- Cnp: ISO PMID:10650887; ISO PMID:21107918; ISO PMID:7541143
- Comt: treatment, IMP PMID:25242632
- Cpb2: ISO PMID:22768796
- Cspg4: IEP PMID:21679768; ISO PMID:20162860
- Ctla4: ISO PMID:9379015
- Ctsc: ISO PMID:843913
- Ctss: IMP PMID:21439785
- Cx3cl1: ISO PMID:16053521
- Cx3cr1: ISO PMID:16053521; ISO PMID:24706865
- Cxcr2: IMP PMID:19616545
- Cxcr3: ISO PMID:21038468
- Dab2: disease progression, ISO PMID:21890121
- Dlk1: IDA PMID:24676147
- Dll1 (delta like canonical Notch ligand 1): IMP PMID:17947672
- Dll4: ameliorates, IMP PMID:21813770
- Dusp10 (dual specificity phosphatase 10): IMP PMID:15306813
- Entpd1: disease progression, ISO PMID:19524108
- Epo (erythropoietin): ISO from CTD PMID:18382691
- Ern1: ISO from CTD PMID:30661753
- Esr2: IDA PMID:21182085; IMP PMID:21565615
- Fasl: treatment, ISO PMID:10944459
- Fcgr3: IMP PMID:12576552
- Fgf2: ISO PMID:9814819
- Flt1: treatment, ISO PMID:18721816
- Foxo3: ISO from CTD PMID:27742544
- Ghrh: resistance, IMP PMID:21846799
- Ghrl: treatment, ISO PMID:19620309
- Gjc2: IEP PMID:22461072
- Gli1: IEP PMID:18991353
- Glud1: IEP PMID:9145307
- Gpx3: ISO PMID:22320401
- H2-Aa: ISO PMID:16723470; ISO PMID:18050272; ISO PMID:9834080
- H2-Ab1: ISO PMID:16194572; ISO PMID:16723470; ISO PMID:9834080
- H2-Ea: ISO PMID:8676084
- H2-Eb1: ISO PMID:16194572
- Havcr2: IMP PMID:11823861; ISO PMID:15913792
- Hmgcr: IMP PMID:17085013; ISO PMID:14691063
- Ifnb1 (interferon beta 1, fibroblast): ameliorates, IDA PMID:9578846 | exacerbates, ISO PMID:18997868 | treatment, ISO PMID:19380780; ISO PMID:8955226
- Ifng: disease progression, IMP PMID:15661899 | treatment, IMP PMID:22896638
- Igf1: treatment, ISO PMID:7541143
- Il10: treatment, ISO PMID:23872438
- Il10ra: ISO PMID:12620647
- Il12a (interleukin 12a): IMP PMID:12471147
- Il12b: ISO PMID:19233473
- Il13: ISO PMID:7523520 | severity, IMP PMID:18250480
- Il16 (interleukin 16): ISO PMID:17641011
- Il17a: IMP PMID:16785554; ISO PMID:19233473; ISO PMID:20003332 | treatment, IDA PMID:16200068
- Il18: ISO PMID:9834127; ISO PMID:9846824
- Il18r1: ISO PMID:19269041
- Il1rn: treatment, ISO PMID:7593560
- Il21: ISO PMID:18997868
- Il21r: disease progression, IMP PMID:18353312
- Il22: ISO PMID:19269041
- Il27: IEP PMID:33403844
- Il2ra: ISO PMID:19269041
- Il4: ISO PMID:1383385 | treatment, IMP PMID:18239607
- Il6: IMP PMID:23322593; ISO PMID:9358769
- Itga4: susceptibility, ISO PMID:18722022 | treatment, ISO PMID:12626659
- Jag1: IMP PMID:17947672
- Jak2: IDA PMID:22066025
- Jak3: treatment, ISO PMID:25012120
- Kdr: IMP PMID:19233483
- Kit: IMP PMID:25972476
- Lrp1: IEP PMID:19299462
- Lta: ISO PMID:7593556; ISO PMID:9184655
- Mapt (microtubule-associated protein tau): treatment, ISO PMID:15494405
- Mbp: ISO from CTD PMID:11501064; ISO PMID:12811845; ISO PMID:16285900
- Mdk: ISO PMID:9814819
- Mir146: IEP PMID:22660635
- Mir23b: IEP PMID:22660635 | treatment, IMP PMID:22660635
- Mmp2: ISO PMID:19922364
- Mmp7: ISO PMID:9549496
- Mmp9: IEP PMID:20810258; ISO PMID:9549496 | treatment, IEP PMID:24797785; ISO PMID:22800566
- Mobp: IDA PMID:10623862
- Mog: IMP PMID:14624757; ISO PMID:10384097; ISO PMID:12799014; 2 more
- Mt1: IEP PMID:19619133
- Mt2: IEP PMID:19619133
- Mt3: IEP PMID:19619133
- Ncam1: ISO PMID:17064783
- Nefl: ISO PMID:16182933
- Nfe2l2: ISO from CTD PMID:19910389
- Ngf: ISO PMID:8866783
- Ngfr: ISO PMID:8866783 | severity, IMP PMID:16519950
- Nos2: IMP PMID:21857957
- Nr1h2: IMP PMID:21266776
- Nr3c1: IMP PMID:17322387
- Ntrk1: ISO PMID:15589512
- Olig1: treatment, IEP PMID:24941845
- Olig2: treatment, IEP PMID:24941845; ISO PMID:29682587
- Pdcd1: susceptibility, IMP PMID:24648472
- Pdgfb: treatment, ISO PMID:16042218
- Pdgfra: treatment, ISO PMID:16042218
- Pdgfrb: treatment, ISO PMID:16042218
- Pik3cg (phosphatidylinositol-4,5-bisphosphate 3-kinase catalytic subunit gamma): IMP PMID:20303183
- Plp1: ISO from CTD PMID:21068375 | treatment, IEP PMID:24941845
- Ppara: ISO from CTD PMID:17261635
- Prf1: IMP PMID:20708278
- Prkaa1: severity, IMP PMID:19486896
- Ptgs1: IEP PMID:21667309; ISO PMID:10229132
- Ptgs2: IEP PMID:21667309; ISO PMID:10229132
- Ptn: ISO PMID:9814819
- Qki: ISO PMID:22740327
- Rangrf: ISO PMID:8557821
- Rhoa: severity, ISO PMID:17983427
- Serpine1: IEP PMID:11733372
- Shh (sonic hedgehog signaling molecule): IEP PMID:18991353; ISO PMID:15892298
- Sigmar1: ISO from CTD PMID:30661753
- Sirt1 (sirtuin 1): ISO from CTD PMID:23547115
- Slpi: treatment, IDA PMID:22436018
- Sncb: ISO PMID:12496452
- Srsf9: treatment, ISO PMID:20616573
- Stat1 (signal transducer and activator of transcription 1): IDA PMID:22066025
- Stat3: IDA PMID:22066025; IMP PMID:17878325
- Stat4: ISO PMID:11240014
- Tbx21: treatment, ISO PMID:22800566
- Tgfb1: ISO PMID:17204936
- Tgfb2: ISO PMID:17204936
- Timp3: ISO PMID:15878627
- Tlr2: ISO PMID:18644848 | treatment, ISO PMID:33358978
- Tlr4: ISO PMID:18644848 | treatment, ISO PMID:33358978
- Tnf (tumor necrosis factor): treatment, ISO PMID:11421579
- Vcam1: ISO PMID:12196270
- Vdr: IMP PMID:21287548 | treatment, IDA PMID:21318047
- Vegfa (vascular endothelial growth factor A): ISO PMID:12387457; ISO PMID:17083617
- Vip: IMP PMID:20978211
- Xbp1: ISO from CTD PMID:30661753

Shown not to apply (2):
- Il21r : no association, IMP PMID:18546146
- Calca (calcitonin/calcitonin-related polypeptide, alpha): no association, IMP PMID:19563774

Further genes annotated to more specific terms (3):
Mag, Nefh, Zc3h12a
